# GPR61

Organism: Homo sapiens
Source: miEAA, miRTarBase mature

microRNAs (12):
- hsa-miR-148a-5p
- hsa-miR-3147
- hsa-miR-7157-5p
- hsa-miR-4668-5p
- hsa-miR-625-5p
- hsa-miR-3153
- hsa-miR-4310
- hsa-miR-6733-5p
- hsa-miR-6739-5p
- hsa-miR-6787-3p
- hsa-miR-450a-1-3p
- hsa-miR-4425
